Phenotype: RNAi resistant
Species: Caenorhabditis elegans
Database: WormBase phenotype annotations
Description: Animals show reduced susceptibility to gene silencing triggered by double stranded RNA (RNAi), compared to control.
Identifier: WBPhenotype:0001208
Synonyms: RNAi deficient
Parent terms: is a RNAi response variant
Child terms with annotated genes: germline RNAi resistant (8)

Genes whose perturbation gives this phenotype (144):
- eif-2Balpha (Translation initiation factor eIF2B subunit alpha): (allele) WBPaper00041208
- cth-2 (Putative cystathionine gamma-lyase 2): (RNAi) WBPaper00026593
- mdt-18 (Mediator of RNA polymerase II transcription subunit 18): (RNAi) WBPaper00026593
- F21C3.7 (Small integral membrane protein): (allele) WBPaper00041208
- spd-5 (Spindle-defective protein 5): (RNAi) WBPaper00026593
- sid-2 (Systemic RNA interference defective protein 2): (allele) WBPaper00056400
- rsd-2 (AF-9 ANC1 homology domain-containing protein;RSD-2 domain-containing protein): (RNAi) WBPaper00026593
- kin-10 (Casein kinase II subunit beta): (RNAi) WBPaper00026593
- rsp-7 (putative splicing factor, arginine/serine-rich 7): (RNAi) WBPaper00026593
- cpf-2 (RRM domain-containing protein): (RNAi) WBPaper00026593
- zfp-1 (Zinc finger protein zfp-1): (RNAi) WBPaper00026593; (RNAi) WBPaper00027634
- rde-10 (RNA interference defective protein 10): (allele) WBPaper00040987
- lin-5 (Spindle apparatus protein lin-5): (RNAi) WBPaper00026593
- sec-5 (Exocyst complex component 2): (allele) WBPaper00027057
- rpn-10 (26S proteasome non-ATPase regulatory subunit 4): (RNAi) WBPaper00027634
- imb-2 (Importin N-terminal domain-containing protein): (RNAi) WBPaper00026593
- prp-21 (uncharacterized protein): (RNAi) WBPaper00026593
- wht-3 (ABC transporter ATP-binding protein/permease wht-3;ABC transporter domain-containing protein): (allele) WBPaper00027644
- wht-1 (ABC transporter ATP-binding protein/permease wht-1): (allele) WBPaper00027644
- W06E11.1 (RNB domain-containing protein): (RNAi) WBPaper00026593
- let-630 (Small ribosomal subunit protein mS39): (RNAi) WBPaper00026593
- haf-2 (ABC-type antigen peptide transporter): (allele) WBPaper00027644
- cpsf-2 (putative cleavage and polyadenylation specificity factor subunit 2): (RNAi) WBPaper00026593
- E02H1.1 (putative dimethyladenosine transferase): (RNAi) WBPaper00026593
- ego-1 (RNA-directed RNA polymerase): (allele) WBPaper00004137
- ZK1098.3 (uncharacterized protein): (allele) WBPaper00041208
- tftc-5 (General transcription factor 3C polypeptide 5): (RNAi) WBPaper00027634
- vha-11 (V-type proton ATPase subunit C): (RNAi) WBPaper00026593
- dyf-2 (WD repeat-containing protein dyf-2): (allele) WBPaper00056400
- mtk-1 (Protein kinase domain-containing protein): (RNAi) WBPaper00026593
- haf-4 (ABC-type antigen peptide transporter): (RNAi) WBPaper00026593
- pop-1 (Protein pop-1): (RNAi) WBPaper00026593
- dcr-1 (Death-promoting deoxyribonuclease): (allele) WBPaper00004870; (RNAi) WBPaper00026593; (RNAi) WBPaper00004772
- Y61A9LA.10 (Bms1-type G domain-containing protein): (RNAi) WBPaper00026593
- ehbp-1 (EH domain-binding protein 1): (RNAi) WBPaper00059630
- cin-4 (DNA topoisomerase-like protein cin-4): (RNAi) WBPaper00026593
- rba-1 (putative histone-binding protein rba-1): (RNAi) WBPaper00026593
- mes-4 (Histone-lysine N-methyltransferase mes-4): (RNAi) WBPaper00026593; (RNAi) WBPaper00027634
- mrpl-24 (Large ribosomal subunit protein uL24m): (RNAi) WBPaper00026593
- mfap-1 (Microfibrillar-associated protein 1): (RNAi) WBPaper00026593
- fubl-1 (K Homology domain-containing protein): (RNAi) WBPaper00026593
- ipp-5 (inositol-polyphosphate 5-phosphatase;putative type I inositol 1,4,5-trisphosphate 5-phosphatase): (allele) WBPaper00046355
- znf-622 (C2H2-type domain-containing protein): (RNAi) WBPaper00026593
- mut-15 (MUTator): (allele) WBPaper00041208; (RNAi) WBPaper00026593
- zfp-3 (C3H1-type domain-containing protein): (RNAi) WBPaper00026593
- sams-3 (putative S-adenosylmethionine synthase 3): (RNAi) WBPaper00027634
- ekl-1 (Tudor domain-containing protein): (RNAi) WBPaper00026593
- uri-1 (Unconventional prefoldin RPB5 interactor): (RNAi) WBPaper00026593
- mog-7 (GCF C-terminal domain-containing protein): (RNAi) WBPaper00026593
- pgp-4 (P-GlycoProtein related): (allele) WBPaper00027644
- prp-17 (Pre-mRNA-processing factor 17): (RNAi) WBPaper00026593
- ruvb-1 (RuvB-like 1): (RNAi) WBPaper00026593
- rde-3 (PAP-associated domain-containing protein): (allele) WBPaper00003711; (allele) WBPaper00041208
- rde-2 (CABIT domain-containing protein;SH2 domain-containing protein): (allele) WBPaper00003711; (allele) WBPaper00041208
- ZK1127.5 (putative RNA 3'-terminal phosphate cyclase-like protein): (RNAi) WBPaper00026593
- ima-3 (Importin subunit alpha-3): (RNAi) WBPaper00026593
- rab-10 (Ras-related protein Rab-10): (RNAi) WBPaper00059630
- marc-2 (RING-CH-type domain-containing protein): (RNAi) WBPaper00026593
- mom-2 (Protein mom-2): (RNAi) WBPaper00026593
- npp-1 (Nucleoporin Nup54 alpha-helical domain-containing protein): (RNAi) WBPaper00026593
- ints-4 (Integrator complex subunit 4/Protein SIEL C-terminal Ig-like domain-containing protein): (RNAi) WBPaper00026593
- T19B4.5 (uncharacterized protein): (RNAi) WBPaper00026593
- skr-1 (Skp1-related protein): (RNAi) WBPaper00026593
- ZK1098.9 (uncharacterized protein): (allele) WBPaper00041208
- cdl-1 (Histone RNA hairpin-binding protein): (RNAi) WBPaper00026593
- tceb-3 (Transcription elongation factor B polypeptide 3): (RNAi) WBPaper00026593
- abt-1 (ABC transporter domain-containing protein): (allele) WBPaper00027644
- M03C11.3 (PH domain-containing protein): (RNAi) WBPaper00026593
- rde-4 (DRBM domain-containing protein): (allele) WBPaper00003711; (RNAi) WBPaper00026593
- nap-1 (Nucleosome assembly protein 1-like 1): (RNAi) WBPaper00026593
- rsd-3 (ENTH domain-containing protein): (allele) WBPaper00049720
- idha-1 (putative isocitrate dehydrogenase): (RNAi) WBPaper00026593
- hda-3 (Histone deacetylase): (RNAi) WBPaper00026593
- pgp-11 (P-GlycoProtein related): (allele) WBPaper00027644
- aco-2 (putative aconitate hydratase, mitochondrial): (RNAi) WBPaper00026593
- pro-2 (Nucleolar complex protein 2 homolog): (RNAi) WBPaper00026593
- snr-7 (putative small nuclear ribonucleoprotein G): (RNAi) WBPaper00026593
- sek-3 (mitogen-activated protein kinase kinase): (RNAi) WBPaper00026593
- cfim-1 (Cleavage and polyadenylation specificity factor subunit 5): (RNAi) WBPaper00026593
- hint-1 (Histidine triad nucleotide-binding protein 1): (allele) WBPaper00041208
- drh-1 (Helicase ATP-binding domain-containing protein;RNA helicase): (RNAi) WBPaper00026593
- ran-3 (Regulator of chromosome condensation): (RNAi) WBPaper00026593
- sid-1 (Systemic RNA interference defective protein 1): (allele) WBPaper00056400; (allele) WB:WBVar00239446
- smg-2 (Regulator of nonsense transcripts 1): (RNAi) WBPaper00026593
- npp-9 (Nuclear Pore complex Protein): (RNAi) WBPaper00026593
- egc-1 (Spliceosome-associated protein CWC15 homolog): (allele) WBPaper00067025
- mut-16 (MUTator): (allele) WBPaper00041208; (RNAi) WBPaper00026593
- mrp-1 (ABC-type glutathione-S-conjugate transporter): (allele) WBPaper00027644
- npp-16 (Nuclear pore complex protein npp-16): (RNAi) WBPaper00026593
- htz-1 (Histone H2A.V): (RNAi) WBPaper00027634
- hecd-1 (E3 ubiquitin-protein ligase;E3 ubiquitin-protein ligase hecd-1): (RNAi) WBPaper00027634
- rde-12 (DEAD-box ATP-dependent RNA helicase rde-12): (allele) WBPaper00045089; (allele) WB:WBVar02144906
- T25G3.3 (60S ribosomal export protein NMD3): (RNAi) WBPaper00026593
- sago-1 (Piwi-like protein): (RNAi) WBPaper00026593
- 21ur-12937 (ncRNA): (allele) WBPaper00041208
- ruvb-2 (RuvB-like 2): (RNAi) WBPaper00026593
- rpl-23A.2 (Large ribosomal subunit protein uL23B): (RNAi) WBPaper00026593
- set-16 (PHD-type domain-containing protein): (RNAi) WBPaper00026593
- sin-3 (Paired amphipathic helix protein sin-3): (RNAi) WBPaper00026593
- ncbp-2 (Nuclear cap-binding protein subunit 2): (RNAi) WBPaper00026593
- rpn-12 (26S proteasome non-ATPase regulatory subunit 8): (RNAi) WBPaper00027634
- kle-2 (Condensin-2 complex subunit kle-2): (RNAi) WBPaper00026593
- elli-1 (Enlarged germline granules protein 1): (allele) WBPaper00067025
- xpo-2 (Exportin-2;Exportin-2 C-terminal domain-containing protein): (RNAi) WBPaper00026593
- isw-1 (Chromatin-remodeling complex ATPase chain isw-1): (RNAi) WBPaper00027634
- nrde-2 (Nuclear exosome regulator NRDE2): (allele) WBPaper00044838
- paa-1 (putative serine/threonine-protein phosphatase PP2A regulatory subunit): (RNAi) WBPaper00026593
- rnp-2 (RRM domain-containing protein): (RNAi) WBPaper00026593
- mut-7 (Exonuclease mut-7): (allele) WBPaper00003711; (allele) WBPaper00041208; (RNAi) WBPaper00026593
- phf-30 (PHD-type domain-containing protein): (RNAi) WBPaper00026593
- eif-2Bgamma (Translation initiation factor eIF2B subunit gamma): (RNAi) WBPaper00026593
- pir-1 (RNA/RNP complex-1-interacting phosphatase homolog): (allele) WBPaper00027057
- pqn-70 (Prion-like-(Q/N-rich)-domain-bearing protein): (RNAi) WBPaper00026593
- smut-1 (Synthetic MUTator): (RNAi) WBPaper00026593
- ints-1 (Integrator complex subunit 1 RPB2-binding domain-containing protein): (RNAi) WBPaper00026593
- D2096.14 (ncRNA): (RNAi) WBPaper00026593
- tcer-1 (Transcription elongation regulator 1;WW domain-containing protein): (RNAi) WBPaper00026593
- K12H4.5 (uncharacterized protein): (RNAi) WBPaper00026593
- slc-25A42 (Mitochondrial coenzyme A transporter SLC25A42): (RNAi) WBPaper00026593
- ZK1098.12 (DUF2975 domain-containing protein): (allele) WBPaper00041208
- rde-8 (RNase NYN domain-containing protein): (allele) WBPaper00046393
- ZK1127.3 (EAF7 family protein): (RNAi) WBPaper00026593
- rde-11 (RNA interference defective protein 11): (allele) WBPaper00040987
- rha-2 (Putative ATP-dependent RNA helicase rha-2): (RNAi) WBPaper00026593
- vsra-1 (Piwi domain-containing protein): (RNAi) WBPaper00026593
- gfl-1 (YEATS domain-containing protein): (RNAi) WBPaper00026593; (RNAi) WBPaper00027634
- zhit-1 (HIT-type domain-containing protein): (RNAi) WBPaper00027634
- rde-1 (Piwi domain-containing protein): (allele) WBPaper00030899; (allele) WBPaper00046393; (RNAi) WBPaper00026593
- zipt-11 (Zinc transporter ZIP11): (RNAi) WBPaper00026593
- ZK1127.4 (Protein BCCIP homolog): (RNAi) WBPaper00026593
- pmp-1 (ABC transporter domain-containing protein): (allele) WBPaper00027644
- hrpu-2 (RRM domain-containing protein): (RNAi) WBPaper00026593
- T23D8.3 (Protein LTV1 homolog): (RNAi) WBPaper00026593
- haf-6 (ABC transporter ATP-binding protein;Mitochondrial potassium channel ATP-binding subunit): (allele) WBPaper00027644
- F26E4.4 (DNA-directed RNA polymerase III subunit RPC4): (RNAi) WBPaper00026593
- ddx-15 (Pre-mRNA-splicing factor ATP-dependent RNA helicase ddx-15;RNA helicase): (RNAi) WBPaper00026593
- sumv-1 (Protein sumv-1): (RNAi) WBPaper00027634
- sumv-2 (Protein sumv-2): (RNAi) WBPaper00027634
- dpy-20 (Protein dumpy-20): (RNAi) WBPaper00026593
- T24B8.7 (UBA domain-containing protein): (RNAi) WBPaper00026593
- drh-3 (Helicase ATP-binding domain-containing protein): (allele) WBPaper00035262
- crn-2 (Deoxyribonuclease TATDN1): (RNAi) WBPaper00027634
- ncl-1 (B box-type domain-containing protein;B-box type zinc finger protein ncl-1;RING-type E3 ubiquitin transferase): (RNAi) WBPaper00026593
- tgs-1 (Trimethylguanosine synthase): (RNAi) WBPaper00026593

Further genes annotated to more specific terms (1):
- mut-14 (RNA helicase)
